Organism: Homo sapiens
Source: Harmonizome dataset GTEx Tissue Gene Expression Profiles (part 1 of 3)
Set type: tissue
Association: gene-tissue associations by differential expression of gene across tissues
Measurement: gene expression by RNA-seq

High expression (2774):
ADIPOR1 SLC25A37 SLC25A39 LGALS14 RTF2 MNDA UBA52 USP10 USP15 AP5B1 MOB1A H3P6 H3P16 AICDA SUPT4H1 PROK2 CLEC4D USB1 PGK1 MEFV OSM FRAT1 OAZ1 KLF1 PHF21A
PIRAT1 ICAM3 CXCR1 VNN2 CST7 NLRC4 FAM157A FAM157C CLIC1 PEAK3 H3-3A CCL22 ANP32AP1 HBBP1 PHOSPHO1 FBXL5 LILRP1 CMTM2 GNG5 MAPK14 COX20P2 CSF3R ALOX5AP FAM53C RAB8A
FUT7 GPR141 TNFRSF10C CD80 LAT2 PIK3R6 FCAR ARRB2 RALB RNF149 NAALADL2-AS2 H3C9P NLRP12 CD226 XPO6 R3HDM4 NFE2 FCGR3B RHOG SHKBP1 PFKFB4 RNASE2 FLOT2 DHX34 CARD19
MMP25 TREML4 HBB HBZ GCSHP4 GTPBP1 NAMPTP1 STK4 NKG7 RGL4 MIR155HG C19orf38 FBXO7 GYPC LITAF XKR8 SH3BGRL3 NFAM1 LILRB3 CDC42 C3orf86P IL17RA HBA1 CDKN2D EPB42
SIRPB1 IFI44L NCF2 CDC123 FCGR1A ELL AGTRAP LILRA5 CYB5R4 IL4I1 RNF10 CPPED1 H2AC18 EIF2AK2 TALDO1 HBA2 FPR1 FPR2 ZDHHC18 IFITM2 ISG15 TNFSF13B MFSD2B FCGR2A DEDD2
MTMR3 HBQ1 ADAMTSL4-AS1 RNF24 CCR3 PGLYRP1 ST3GAL2 FLT1P1 GPR84 LTA PILRA CLEC6A GATA1 CD70 BST1 VSIR HSPA6 GCA IFIT1B SRGN MTF1 UBXN2B HBG2 FKBP8 DDX11L16
HBG1 SLC2A3 UBALD2 TSPO2 EPX SELL SPI1 PLBD1 ALPK1 RNASE3 ADGRE3 NOP10 DDX11L10 DMRTC2 SELPLG TREML2 ABTB1 CDC34 PADI4 OR2T29 ALAS2 OR5H7P SLC12A9 SERPINB10 ADAM8
MTX1 MXD1 FCGR1BP NIN NLRP3 FRAT2 FCER1G MOB3A TREML3P C5AR1 PSMB3 CLEC4E SPATA31D1 SLC22A4 FBXO43 HBE1 SAMSN1 PRAM1 CSNK1A1L MSRB1 TREML5P H3P36 AQP9 TLR2 IL21R
PRG3 PRMT2IP MPP1 LCP1 RETN GZMH C1orf162 CD300LB CLEC4C PRR7-AS1 CLEC4A OSCAR FCGR1CP CDC42SE1 GNLY MYD88 CATSPER1 MYO1F SLC11A1 SPN NAMPT EXOSC4 MCEMP1 FCN1 RASGRP4
HMHB1 AGTPBP1 PYGL SLAMF1 ITGAM GNB2 MSL3 PTAFR HAUS4 ST20 PLXNC1 TUBB1 CD300LD TRAPPC1 UBE2R2 SDCBP IFNA2 IL1R2 CCNDBP1 FOLR3 NARF DDX11L9 CICP6 NATD1 GZMM
TMEM140 SRPK1 CLC JARID2-AS1 LINC00158 ARID3A PGS1 ZBTB32 FGR MIR223 CTBS NEUROG2 PLAUR OAS3 REM2 TNFRSF1B TLR8 CAP1 BIN2 CAMP KIR2DL3 HBD CYBC1 HBM SLC15A4
PIK3CD-AS1 AZU1 NMI DEFA1B CSNK1G2-AS1 GINS4 LIMK2 ATP6V0E1 TEX19 FYB1 RPS23P10 AOAH-IT1 CSF2RA INKA2 KIR2DL1 PGD MCM2 AGFG1 SLC16A3 CREB5 MAP2K3 TLE3 KIR3DL1 HCK RAB43P1
PIK3CD LILRA2 GPSM3 CHMP2A H2AC19 GZMB UBE2J1 EIF5AP2 CEACAM4 ATAD5 GUK1 JAML DHFRP1 TRIM25 FAM157B KIR2DS4 CD300E OR52K3P MRPL53P1 MKRN1 HRH2 CEACAM3 MMP8 CDC42P6 JMJD6
DDX11L5 HCG27 HYCC2 ADGRG3 AHSP KIR3DX1 S100A12 TLR7 SMAP2 TSPAN16 C9orf78 GRK6 TREM1 ARHGAP26 KCNH7 PHC2 NRBF2 CENPH KIR2DP1 MS4A3 LMNB1 NINJ1 TKT ZNF394 TLR1
ARPC5 ACTR2 TNFRSF8 YPEL3 PPAN RFLNB LINC00570 OSTF1 PPP1R18 DOK3 SIRPB2 AGO2 SLC26A8 PAGE2B BPI WDTC1 METTL9 CCNK HRH4 H2BC4 CYRIB ANKRD55 MYO1G NUMB B3GNT2
NLRP9P1 ALPL CDA SLA2 RCBTB2P1 MIR3614 H2BC12 TREML1 CIP2A NPRL3 ARHGDIB IMPDH1 PGAM4 RGS18 ORC1 SHISA5 BID DBF4P1 LYN LYL1 IL10RB TRIM21 RARA CKLF HLA-C
CD177 PPP4C RPS23P9 XRCC2 RNF167 RAB7A NFKBID CCL3L3 PRDX3P1 IL18RAP WAS APBB1IP GRAMD1A PPM1M TNIP1 TACC3 HMGB2 CTSW ELANE NCF1 CEACAM8 RAC2 CCL5 GNG2 SLC25A44
ZDHHC19 ZPBP2 RIN3 ZFAT UPP1 MIR371B LILRA6 CYTIP LRP10 HLA-W FFAR2 RIT1 RELT CXCR2 RTEL1P1 CASP4 MRPS31P2 CD53 DYSF PLEK CR1L SH2D2A LIM2 CBL ANP32A
FAM209A STX10 ITGB2 GLT1D1 PRF1 LSP1 DEFA3 NME8 LOC399716 IFNGR2 TEC STAT1 CEBPE NAP1L4P1 N4BP1 TYROBP ZC3HAV1 MMP9 OLAH C3orf62 ARID3B NCF4 ARL11 APOBEC3H GYPB
BTNL10P S1PR4 ACTBP8 GFI1B CICP23 PTPRC CYTH4 C3AR1 TLR6 CMTM1 CCL3 ZNF467 DPRXP2 PRSS57 LAPTM5 FTH1P12 DENND3 VMP1 SLC9A8 IFIT3 GNA13 NCF1C CCL4 FANCI CD177P1
DEFA4 PF4 KIR3DL2 APAF1 VASP DCAF12 FGD3 LINC02909 SNX11 IGLL1 DEFA1 MIR3605 LINC00937 SIRPD RAB43 NINJ2 MICD ADAR ADGRE2 SDCBPP1 PRIM1 USP32 CCR7 NFKB1 BPGM
ZNF683 PSTPIP1 GIT2 CD48 CFP ALOX5 H2AC20 HNRNPA1P52 OR5H6 P2RY13 SBNO2 CNN2 C5AR2 ITGAX FMNL1 HMX3 HNRNPA3P2 MX2 CX3CR1 IGSF6 IRF2 LILRA3 RGS19 MTND4P22 CORO1A
ACTR3 XKR3 FLOT1 DNTTIP1 EME1 LINC00029 IL21R-AS1 NHSL2 SP110 ATOSB LRFN1 TSEN34 SCARNA9 ATP11B EFHD2 RFC2 RPS18P1 MAP1LC3B2 TNF SLC19A1 COP1 TRIM58 PRG2 CLEC12A IFIH1
ARPC4 SH3KBP1 TET2 ARHGAP9 FADD MEF2B GRB2 PSME1 ORC6 CCL4L1 H2AC6 CCR8 RP2 DPEP2 TKTL1 TECPR2 GNG10 MX1 NCF1B HELB IFNG PLK4 GNAI2 TBC1D10B BAZ1A
PTENP1 NDE1 OR2T3 MAK CCNJL CICP27 TYMS CCT6P2 C16orf54 GINS2 BTLA LPXN TARM1 SECTM1 WDHD1 HCG4P5 EEF1A1P10 STK10 SGO2 NAIP CD58 RNU1-11P OR6S1 OR2W6P LPAR2
TRAV24 REL LGALS17A CCL3L1 RIPOR2 TMEM71 DBNL IL2RG ADGRE5 CD300A TIFA BIN2P1 MKNK1 SEMA4A RPS6KA1 ADAM18 SORL1 FFAR3 SLA PGAM1 TLR5 SNX20 MKNK1-AS1 TASL TAGLN2P1
LY6G6F C21orf91-OT1 MAD2L1 TGFB1 APOBR HCST TSPO ITPKB-IT1 ARAP1-AS2 SIGLEC9 VAV1 PPBP PIK3CG OAS2 DHRS13 ZNF318 CLEC17A MPO ATP6V0D1 ATF6 GMIP MND1 ARPC2 SOFU1 OR2W3
H2BC11 PPP1R2P6 NTNG2 RASSF2 TNPO3 EPB41 TNFRSF9 CSF2RB FTH1P23 ATP6V0B STX11 RAD51AP1 PPCDC HMGN2P17 WIPF1 BCL2A1 TAGAP UBE2F MIR146A GPR132 CSGALNACT2 PTK2B COTL1 FCER2 ARHGAP45
DPPA2P2 BUB1 MTFR2 TAGLN2 GLIPR2 OASL IL40 HACD4 ARHGAP15 ZNF267 GOLGA5P1 TRIM49B ZBTB8OSP2 PABPC1P3 TRGJP1 GP9 VSTM1 NUDT5 IL18R1 FERMT3 CNN2P1 RPL7AP64 PTPN22 HMGB1P20 CAPZA1
TLR4 CD37 PRR11 APOBEC3B-AS1 STXBP2 HEMGN CABP5 SLC25A40 PFN1 FAM209B PRTN3 ITM2B TBXAS1 SUMO1P1 ACAP2 RHAG APOBEC3B DAZAP2 UBAP1 RUMY4 ABHD5 BASP1 ENO1 SPATA1 TBX21
MIR5194 P2RY10 MCOLN2 ARPC3 AQP10 LIMD2 NT5C3A HK3 TRDV2 PARPBP H3C4 LIPN POFUT4 HMSD CTDP1 CLLU1-AS1 LST1 GCSAM KIF2C UNC119 BEND2 TRBV28 HELLS ATG2A DUSP2
HPSE MTND3P9 STK17A OR2T34 TMCC3 ZNF746 ZNF367 PREX1 SDCBPP3 FTH1P3 NCR3 HLA-E DYTN BCAS4 VRK1 FAM170B PIK3R5 PATL1 USP41P TPK1 ANKRD44 ARHGAP30 CD247 ACAP1 TMEM91
FTH1P7 TFEB IGKV1D-8 CD55 DENND1A CA15P1 GRINA GYPA TRBV4-2 TRBV7-6 BUB1B DPEP3 SLC22A16 NCOA3 H2AC16 P2RY8 MTND5P24 SYTL3 SNORD89 USP4 LINC02908 CFL1 MCTP2 DTL LRRC25
CLECL1 ENTPD1 EBI3 CDCA5 SPTLC2 SIGLEC14 HMGB1P9 PFN1P1 KIF15 CCL4L2 OR52B3P TAP1 RNU5A-1 KRT18P8 LTA4H CXorf38 CEACAM21 TRBV29-1 G6PD RPL7AP65 ROPN1L IGKV1D-43 TRBV5-1 VRK2 IRAK3
TRGV10 MAP3K3 GPR42 THEMIS2 IKZF3 A3GALT2 IL23R CXCL8 TMSB4XP8 TRAV12-3 SLC4A1 TMEM131L MPIG6B RINL H4C1 TNFSF9 QTGAL CD300C GAPT FEN1 HNRNPABP1 HCLS1 MBOAT7 TRAV8-1 YIPF1
NCAPD2 HLA-A NCR2 AUNIP WDR76 CAPZB JAK3 CDK5RAP2 LCP2 CTSS CSF2RBP1 ACTBP14 NARF-IT1 TRBV6-5 STX3 ITGA2B NPL ANKRD13A SEPTIN7P8 ASF1B ST8SIA4 DOCK2 SMCHD1 TRBV7-4 TRAV23DV6
RAB8B ARPC1B HMBS TRBV3-1 PIAS1 CD7 APOBEC3A PRR13 GBP2 CCNF UBE2D3P1 S100A4 ATP6V1B2 TRBV2 MED6P1 APOBEC3G PLK1 H2BC3 IRAG2 PXT1 CHST11 TRAV1-1 CASP8 NBEAL2 TRBV24-1
CEBPB CNPY3 IRF7 GMFG USP3 CCR1 OOSP1 CHST15 HMMR TRBV5-5 TRAF1 SKAP2 TRAV27 CD300LF CCNA2 TOP3A BMX KCNE1 RPL7P50 FBXO6 RAB32 PTPN6 STAT5B TSPOAP1-AS1 FAM111B
GRAP2 SLC6A6 ELF4 EXO1 RUNX3 SASH3 H3C1 PISD TMSB4XP6 ADGRE1 HLA-B VNN1 RN7SL4P EMP3 PRKCD IRF1 BATF IFIT2 MACROH2A1 OPRL1 TRAV13-1 PYCARD TRDV3 TRBV20-1 RILPL2
E2F7 SLC43A2 CYBB B9D2 TNFRSF1A TRBV9 PTPRE SNAI3 RAB3D DDX60L GK3 H4C4 CLSPN LILRA1 CCND3 TRAV5 ATG7 S100A9 CCR12P IL2RB STK40 HNRNPCP2 ITGB7 IRF4 RBM15
LINC00534 MTX1LP MARCHF8 VNN3P HNRNPA1P21 ASCC2 ZNF586 CENPE BRCA2 GLIPR1 TRBV7-3 TRAV29DV5 TRAV12-1 VASH2 FCRL6 PRDM13 CD86 TNFSF11 SH2B2 CTSG MIR4732 MIR3909 FTH1P5 NADK KLRD1
TOPBP1 ZNF438 CHIC2 TBC1D25 PMAIP1 DNAH17 UBE2SP2 TRAV12-2 NCAPG RLN3 LCK ESCO2 ARHGAP25 RUMY2 TNFAIP6 KIF18A TTF2 NCAPH TPI1 RNA5SP39 RN7SL2 NCR1 DOK2 PLCG2 ANKRD33B
CLEC7A IL13 SKA1 PCNA CEP19 TRAV9-2 MTND1P11 BORCS8 GPR15 TRAV26-1 TRAV38-1 PSMB9 KIF11 DEFA8P TRBV6-6 RAD51 CLEC12B TRBV5-6 ACTBP2 GTSF1 TRBV25-1 HVCN1 KCNJ2 STK17B CDKN3
TRGV7 TCIRG1 OFCC1 PLP2 ZNF724 EHD1 BCL2L1 MGAM ORAI2 TPI1P1 AOAH CDC42SE2 GCNT7 TRAV41 TRAC FTH1P10 RNF19B FTH1 SLAMF7 CR1 H3C10 HAPSTR1 CWF19L1 S100A11 GBP5
RGS14 ARB2BP MARCHF2 SLC12A6 TRDC PCLAF ITGA4 CLLU1 HROB AFTPH SGO1-AS1 UBXN6 TSPAN32 TRBV4-1 ARID5A SSH2 GAPDHP14 BORA TRGV5 TRAV2 CLEC5A SPC24 LAIR2 KIF21B B2M
BRIP1 KIF2A TMSB4X RAB27A TAS2R60 RBM38 SCLT1 OR7E100P ITGAL MIR4707 HAUS1P1 FTH1P20 HMGB1P17 KIF14 TRAV25 MTND5P2 RPS3AP32 ITPRIPL1 LINC00200 TRAV38-2DV8 H2AC13 TAS2R39 ARHGAP11A RPL21P123 ARHGAP26-IT1
LYPD4 DOK1 CXCR4 GLA PCYT1A CGAS RASSF5 EVI2A LINC00877 RNU6-16P HLA-DQA2 SEMA4D TRBV11-2 LINC00189 IGHV1-45 OR2B11 BTK GINS1 TRGJ2 CIRSR PLAC8 SLFN12L KIF20B CCM2 PARP4P1
UNC13D CD244 TRBV6-8 IL16 MTMR14 GZMA ZYX PXN-AS1 TRAV14DV4 LIN7A MIR3918 TRIM49 TRAPPC5 HLA-DQA1 GS1-279B7.1 CYTH1 LCOR MCM10 HLA-U TCL1A TRGV8 TNFSF8 SGO1 ZNF695 PTBP3
FTH1P16 NUSAP1 CD40 CCDC88B PRELID1P1 CSK SYK ARPC3P1 ANXA11 TRBV5-4 LINC00243 RHD H3C2 LINC00593 CNN2P9 PCNX1 HBZP1 DBF4 SPTA1 PACS1 TMSB4XP1 SMC2 CFLAR CD3E TRBV30
MEGF9 AMZ2P2 PPT1 DLGAP5 TRAV40 B3GNT8 RAB44 LASP1 TRAV26-2 EEF1A1P7 GNAT2 OR5H2 CD14 ARAP1 GK-AS1 MAP2K6 TRBV27 LILRB2 CD46P1 KIR2DL4 RNASE6 CDCA8 PSEN1 KPNB1 HLA-T
CRLF3 RNF130 C11orf21 IFNGR1 DEF6 TRAV8-4 PF4V1 CYBA PTPN7 PYHIN1 TMIGD2 H1-2 CD5 OR9A4 PELI1 TRAV6 NUF2 GCM1 H3P44 ITGB2-AS1 IGHJ3 CHRNA6 PTCRA TUBA4A RAD54L
CFLAR-AS1 FAM238A TRBV6-1 TRAV13-2 C2orf78 TCF7 TDP1 PAICSP4 KRT18P57 OR2B6 EMB CDT1 TRAV20 TRAV35 UIMC1 MIR5192 FCHO1 IGLV1-41 TRAV22 FTH1P2 HLFP1 PEBP1P3 RNASET2 TRGVA TRBV7-8
OR2T5 RGS10 MAST3 CD274 CCR2 SKA3 SKAP1 SPATC1 PAK1 SLC31A2 ENTPD1-AS1 IGHV4-39 ZNF646 PPP1CA KCNE3 FANCD2 TRAF3IP3 H3C11 IRF5 CPOX ANKRD13D DNAJB1 SHCBP1 IL12RB2 PIK3AP1
ZFAT-AS1 RAB24 HMGB1P3 GPR183 PDCL3P7 CDCA2 TRBV11-1 ZWINT RN7SKP1 CCPG1 IKZF1 TYMP ZBP1 TBC1D10C KCNN3 MATK LINC00528 KRT8P46 NT5DC4 TRBV19 FANCB POLQ PAX5 MAP3K2 H4C13
NCAPG2 SERPINA2 TBXT UBBP1 MICB TRAFD1 TRDV1 TRAV1-2 SPC25 KIR3DL3 OSER1 KNL1 UBL7 BLM IFNA11P ACSL1 MIR1184-1 CD82 PGAM1P7 LILRB4 INPP5D SP100 UBE2SP1 SGTB RPL35AP26
MIR142 H1-5 TRAV34 RPL13AP6 RASGRP3 PAG1 PPP2R3C TRAV17 MIR181B1 GK TRAV21 FCGR3A GPR65 TRAV16 OR51AB1P TNFRSF13B CKAP2L RHCE TRAV19 CENPK WDFY4 FBXO5 AGPAT5 PSMA8 SLAMF6
PSMB10 MAD2L2 TRBV10-2 IL4R VPS9D1 FTH1P8 AKNA NT5C3AP1 CENPI RTN3P1 NFKB2 CD28 TPM3P8 NOD2 H2BC17 TPX2 XXYLT1-AS2 KDM6B JPT1 DENND1C SPATA20P1 PCBP1 TBKBP1 SIRPA GPX1P1
BFSP2 UBN1 DDX11L8 DIAPH3-AS1 IPMK BCL6 DCP2 CELF2 EIF4BP9 FTH1P4 PDCD4-AS1 H2AZP3 ARSG F8A1 GAPDHP60 RYBP LAMP2 SAP30 CCNB1 PCBP1-AS1 NFKBIE NRROS EIF4E3 PXN SLC9A7
SH3BP5L GTSE1 ZCCHC7 TRBC2 ARHGAP11B TLR8-AS1 TRAV8-6 ADGRG5 GPX1 NEK2 CXorf65 PCED1B-AS1 PRR33 YY1AP1 NCKAP1L TYK2 SIGLEC10 CHEK1 TLR10 CEACAMP3 VCF1 RUFY4 TMPO-AS1 OCSTAMP CASP1
TRIM22 IGF2BP3 SMIM1 SCARNA10 RNF166 CCL1 SIGLEC20P POU2F2 IL27RA PLSCR1 IGKV1D-17 RNPEPL1 USP18 CCDC18 ERCC6L CLEC2D CENPM EMILIN2 HELZ2 OR52L2P GIMAP2 MIR181A1HG SCNM1 GPCPD1 TUT7
FANCA SCGB1C1 ZNFX1 MTFP1 LINC00309 ZAP70 TRBV6-4 IL1B FAM194C EIF2AK1 CFAP92 S100Z MKI67 IGHVIII-2-1 H2BC13 FTH1P15 HMGN2P3 FKBP15 GPR55 HJURP IKZF2 CENPF XCL2 DOCK8 BLVRB
CORO7 ANXA3 IRAK4 CNTNAP3 RRM2 LY9 ITPK1-AS1 ATG16L2 RN7SL1 KLRF1 RUMY3 MILR1 SCIMP TRAV36DV7 CD96 TWF2 LINC00861 ISG20 PLB1 ZNF230 GNGT2 CEP55 LINC01599 KPNA2 SIT1
LINGO3 RCSD1 FAR2 CARD17P TRGV3 MIR4420 RDM1 LY86 SULT1B1 SIPA1 LINC00623 APOBEC3C TTK RN7SL5P OR52X1P GRK2 ASPM MSNP1 QPCT LRRK2 UCP2 MYBL2 CCNB2 LYZ SNORD17
KIFC1 IL6R LUCAT1 LINC01547 TRAV8-2 BRCA1 MCL1 XCL1 IL12RB1 DEPDC1B FSBP C3orf38 KLRG1 SIGLEC7 ZNF787 AKR1B1P4 PSMB8 IGFLR1 PRKD2 CBX1P2 LY86-AS1 PPP6R1 TOP2A CKS2 ZNF200
AIF1 PARP9 CCDC26 MRS2P2 PLCB2 KYNU SLC16A6 CD38 GYG1 ZBTB34 LRPAP1 TRPM2 IFNAR2 C9orf57 CENPA H2AC4 PSTPIP2 HCP5 ORAI1 UBR2 KLRB1 PDCD1 RAB33A PARVG MSX2P1
RAB37 CD52 MIR769 DUS2 NLRP6 SAMD3 CAB39 FES S1PR5 HEATR9 ARHGAP4 NDEL1 MCM4 SKA2P1 RFC3 LSM12P1 TCEANC2 INTS6P1 CCNG1P1 SLC45A4 LY96 TRBV21-1 TNFSF4 TBC1D7 PIM2
RGS17P1 LSM3P2 EPSTI1 IMPDH1P10 EOMES KCNQ5-IT1 OR6K4P PIP4P2 TNFRSF17 IGHV1-18 RPH3A ARG1 LILRB1 UBE2D1 OTP ACTN3 APOA2 SLC22A1 OLIG2 ABI3 MYL4 LSMEM1 RTN3 CD33 ASGR2
TRAV10 KRT8P20 NEK6 NLRC5 APMAP NRGN CFHR2 IL10RB-DT NCAPD2P1 CA1 OIP5 RHBDF2 PADI6 HSP90AA6P SERPINB1 SEMA7A VPS9D1-AS1 SPDYC IL1RAP CMTM6 ANGPTL6 RANP1 MPPE1 MAN2B1 AHSG
TRAV4 MSN NCOA4 LINC00862 LY75 OR6K3 LILRA4 OR52K1 DDIAS TNFSF14 ANKRD44-IT1 EFCAB8 RHOH MANSC1 AKR1C4 CDC6 RPL15P4 MIIP CYREN PLEKHO2 RNU2-6P PTPRCAP ICAM4 SH2D1B LAMP3
MS4A6A PIF1 GOLM2P1 ARHGEF1 UBE2L6 BIRC5 LRG1 DCAF13P2 IL4 LINC00324 IFNA13 CDC25A HNRNPKP4 TMCC2 PLK3 IGKV2D-40 ARAP1-AS1 CD69 GAPDHP65 GAPDH NRDC RAF1 ETV3L PDE6G PAK2
STK16 OR52K2 CCNI2 IFNAR1 TMSB4XP4 PRSS33 SEPTIN6 MLKL TEX28P1 OR2T2 IQGAP1 ITGAD ACRBP SH3BP2 SIGLECL1 RPEP6 CNN2P6 STAP1 OR2G6 FLT3 CDC45 NEIL3 AGO4 VPREB1 ATP5MC2P3
IGHV5-78 F5 POP1 TCP11L2 IL12B TPM3 UBB MIR3150B TRGV9 ZNHIT1P1 FTLP3 CAMKK2 TRAV3 HMGA1P1 IGHJ4 USP3-AS1 ARRDC5 CD8A KIAA0040 H2BC18 STIL RPL21P121 DUSP22 DLEU2 PRC1
UHRF1 RALY IGHV1OR15-1 HCG4P11 SERPINH1P1 LDHAP4 HLA-H CDK1 PRELID1 GREP1 LTB MAP4K1 FCRLA SMC4 TRAT1 DPYD-AS1 TMED8 PRKCB BAX LINC00421 HLA-DPB2 DPYD-AS2 CD8B POU2AF1 IGHJ1
GAPDHP1 TMEM14EP TAAR1 C10orf105 FASLG AKIRIN2 TRPV2 HLA-DRA CD2 TPST2 SYNGR2 ANKRD26P3 PNPLA1 RUBCNL CACNA1E PATL2 TRGJP2 VN1R105P OR52P2P CARD8 PPP1R2B MARK2P8 SP140 MFNG ADA2
SH2D1A RASGRP1 PTEN AHRR MYO9B VPS18 TRBV7-7 CENPO HLA-F CLDN9 RASAL3 OR2T10 HK2P1 AIRN MSC MCM5 RMI2 CD3G TRGJ1 MAP4K2 HMX2 PNOC FXYD5 TICRR TNFAIP8
PARP8 APOBEC3D UBL7-DT H2BC12L PPP6R2P1 SLC2A14 PPP1R2P4 SNX25 ZC3H3 LINC00618 TESPA1 SQOR LINC00977 SLCO3A1 CLDND2 CD180 CXCR3 IQSEC1 IFITM1 LDHA MTND5P12 NDC80 TLK1 SUSD1 CENPU
KRT8P29 TRABD LAIR1 SLC15A3 SHISAL2A CAMK1D MIR27A THEMIS CD79A MS4A1 LRRC37A9P HSH2D GZMK INSL3 RAD54B LSM6 PTTG1 NAGK RPL23AP12 IFNA6 MIR3191 CENPL STRADBP1 DPYD-IT1 OAS1
GBA1 BBC3 HAL HSF5 PPATP1 GAPDHP52 PDE6H SNAP23 CLEC1B KEL CLK3 DPPA3P1 DPPA3 ATG3 GTSCR1 TSPAN33 ITK USP26 CCL25 TRIM53CP ARPC3P5 H1-6 STAG3 SH3GLB1 FAM151B
LYAR VCPIP1 CD6 UBBP4 STRADB KCNAB2 WNT10A PLCB2-AS1 MTCYBP3 CASS4 TRGC1 NDST2 TRGJP NUP50 RPL22L1 TRAV8-3 TAS2R62P CELF2-AS1 RPL9P33 CD40LG IL10RA TRBV1 TANGO2 FCRL4 IVNS1ABP
GPR174 BEST1 GEMIN7 HLA-DPA1 ERGIC1 ANKRD34B TIGD3 MIR4746 SIGLEC5 CIB3 SHOC2 TRGC2 AGAP2 CXCR2P1 MMADHC FGF8 C3P1 SERPINB9 USF1 DMTN RHOF GPR18 H2AZ1 CD27 C4orf46
KNTC1 CPD LTB4R IGHEP2 TCF19 CYSTM1 ANKLE1 CD3D CDC25C RASGRP2 SEC14L1 UBE2S HMGB3P32 CAMK4 MACROD2 CLIC1P1 TFDP1 RPL34P21 KRT72 FAM30A CERKL KLRC3 TNFAIP3 ZWILCH IGHV1-46
KIAA0825 RPS12P20 IGHV3-65 TMEM156 RNA5SP323 OLIG1 ARHGAP27 H4C15 ARL8A CSTF3-DT CARD11 FAM117A MELK RNF175 FCMR RPL30P7 MIR3665 TRBV10-1 UTS2 AURKB KBTBD7 TMEM154 PAICS TAPBP OR6N1
KRT73 E2F2 PARVB ZNF281 ASGR1 FOXP3 SLC2A6 ATAD2 TCL1B ABCA7 CARD16 RNA5SP307 OR52A1 PIP4K2A BTG1 XRCC4 HNRNPA1P34 IFNL1 CR2 CHIT1 TIGIT RCVRN H2AB1 RABGEF1 OR10P1
MASTL KCNA3 SAMD9L PTPRJ ZDHHC20 IGLV3-13 NAPSB ORM1 NQO2 SNX27 HMGN2P5 SPATA13-AS1 HLA-DQB1 TNFRSF13C NUP210 TRAV39 KCNJ15 LINC00462 LAMTOR5-AS1 IGHJ2 MIR3939 RFFL LYST IGHV3-43 MCM6
RACGAP1 P4HA1 FTH1P22 LINC02694 HLA-DOA LOXHD1 BACH1-IT2 EZH2 BACH1 PKM KRT8P34 OR5H8 TRIP13 ASPRV1 NLRP7 TRIM51BP PAGE1 IGHJ5 MIR212 GIMAP4 SERPINC1 DENND2D H3C13 PRSS58 UNC93B1
RAC1P2 LINC00293 SLC24A4 ZMAT2 SDCBPP2 CFHR5 RPL35AP32 CARD9 VCAN-AS1 LINC00656 RPS12P24 TRIM51FP BEND4 MIR9-1HG SNORD12B HNRNPC RESF1 ASTL CLNK HK2 UBE2T PAGE2 SERPINA1 MAD1L1 CCR4
OR52B4 PPP1R11 SPAG5 SIGLEC22P LINC00426 PADI2 FGFBP2 HERC5 FCRL5 LGALS8 HNRNPL ZBTB7B TMC8 KRT18P31 TRGV2 PHF12 AHCYP1 IFNG-AS1 UBE2C ELF1 HINT1P1 CCR6 TBC1D22A MCUB CASP5
NRM TET3 UBASH3A RELB TDRD9 ZNF101 LRRC4 STK26 SPP2 CNEP1R1 UNC93B5 H3C7 CYFIP2 PHACTR1 IL27 ZMAT5 KIF20A SLC7A7 OR4A1P DIAPH3 THOC5 NEFLP1 CXCR5 SMCR8 BIN3
TXK PPP3R1 UBE2HP1 RPA2 IGHD PSD4 ABHD17A FTL ZDHHC12 MR1 IGHM HPS1 DBIP2 CXCL16 MRPL37P1 TNIP3 POLH IRF8 AURKA BLK CT45A5 CENPN CD68 ZMAT3 SP1
ANTXRLP1 MYH1 ZDHHC4P1 BHLHE22 H3C3 UBE2B IGHV1OR15-3 TRGVB SOWAHD CRTC2 SH2D4B H4C14 IL10 HMGN2P6 NSUN5 IGHV1-14 CLN3 ATP5F1AP1 B3GALT4 ZC3H12D CARD6 FCGR2B BTN3A2 PHTF1 CFAP58-DT
EDEM1 NSFL1C ADCY7 CNR2 GATAD2A TMC6 AREL1 CD84 OR5B21 SEPTIN1 RPL39P IGHV4-34 TNNC2 KIF4A NHLH1 AMPD2 MARK2P6 MIR378I CA5AP1 DRAXIN B4GALT5 DDX11L1 TRGV5P H1-3 USF1P1
ADAP1 SDHAF2 SLCO5A1 SERBP1P5 MTHFS LARP1P1 SEMG1 NAGA TRGV4 H2BC10 PPM1F TRIM64B AIM2 H3C12 SNCA KRT8P11 CEP152 TBC1D27P SDHAF3 H4C3 TRIM69 SIRPG MEI1 DEF8 OR4C6
RIPK2 MKNK2 FNBP1 GAB2 PBK IPCEF1 VHL RPGRIP1 IL24 IFI16 SENCR PPP1R2P1 PIGB RAB1B IRF9 HMGB3P21 ADAM19 TTC16 OR6W1P SIGLEC18P TFE3 GLYATL1B DNTT AKR1D1P1 HSPBAP1
RHOA LINC00944 CHST13 GSK3A BTNL8 KCNG2 SH2D3C FOXM1 DNAJC5B RPL5P8 KCNE5 FLJ45079 BIRC3 IGLV2-5 OSBPL11 LINC00945 CDCA3 MICAL1 FDPSP8 WARS1 RPS6KA2-AS1 PPP1R2C H2BC20P HSD17B11 SEPTIN14P23
TRIM38 KREMEN1 TMSB4XP2 FAM78A GNAI3 IGHJ6 NTSR1 PGLS OR5K3 H1-12P MIR3648-1 TMPO CALHM6 IFI44 TEX9 DEPDC1 EAF2 NSUN7 HTATSF1P2 ADORA2A TP53I11 SLAIN1 SPOPL NOSIP ABCC13
VOPP1 FLI1 UBE2V1P2 OVCH1-AS1 HYAL6P BRI3 PDK1 IGF2R LGALS9 RRP12 FOXN2 HAVCR2 STAT6 CSRNP1 SRA1 RPL5P7 LRCH4 OR51R1P NLRC3 ZNF490 KIF18B CDCA4 IGHV1-17 FGD2 ICOS
LINC03040 DTX3L LINC01548 CRTAM M6PR PARP15 WBP2 SFT2D1 SMC1B CD19 HAO1 OR52E6 HLA-DOB TRBV7-5 DHRS9 CACYBP FBXL13 TRIM27 GRAP MKRN4P NGLY1 PYCARD-AS1 LAX1 DPYD FCRL3
LINC01218 TXNDC2 TMPPE SAP25 CMPK2 OGFR ARMC7 RPL36AP45 ANP32E LSM10 NR2E1 ITPRIP TRGV1 MYL11 LPCAT1 NIBAN3 LINC00926 CT45A6 APOC3 HRG ABHD17AP5 IGF2BP1 ATP2A1 UGT2B10 SLC32A1
SH3BP1 MYH2 APOA4 MGAT1 ALKBH4 IGLV3-19 RAB35 MBP CD200R1 COPE FAM86B3P SRSF10P1 TMEM121B RAD17P2 E2F1 RUNDC3A UPB1 MCM8 OR5K4 GFI1 UQCRC2P1 CMTM7 SLCO4C1 PPIAP13 RSBN1
TEDC2 APOH PPP1R15A OXER1 PTBP1P PDSS1 CHI3L2 MYL1 ADPGK-AS1 UGT2B29P STPG4 RAN IKBKE MOSPD2 ACSL4 EGLN2 MAP2K1 RMC1 F9 LINC00402 LINC00664 HILPDA TAOK3 NIPA2 H4C6
IGLV1-51 GPBAR1 IGKV3-7 SLC25A47 OSBP2 TDRD15 MYBL1 USP30-AS1 NMUR1 RPL7L1P3 RNVU1-7 KLHDC7B VCAN IGHV1-69 DELEC1 PLCL2-AS1 ERMN NYX H2AC10P BTNL3 GRN CD160 S100A8 RAMACL OR52E8
P2RX5 GNL3L TMEM170B IGKV2-18 CA15P2 MYL12A TMEM120A MON1B CD72 SLC10A2 CD1C MGRN1 SNORD13 CELA1 IGHV1-3 TOM1 ADA DHFRP2 PHF23 IGHV3-29 HLA-DPB1 VPS35 DGAT2L6 RUMY1 GP1BA
FCRL1 SPNS3 GAB3 CLP1 NUP214 PIMREG MYBPC3 MIR1250 TRIM51G TCL6 RPS12P31 RPL12P1 PSMA2 TRPM6 ERP44 CKAP2 RFXANK PLD4 H2BC14 SLC8A3 CRP IL9RP3 DGAT2 TDP2 LCT
GALNT14 TAF10 H2AC12 HLA-S CAPG PPM1N FAM32BP PPP1R16B IGLV3-12 C12orf42 MUC19 CTRL KLF14 NPM1P22 TRGV11 PLCL2 CCDC152 ALDOA MYBPC2 NRBF2P3 MALT1 PDK3 LINC00499 GAS7 RPL22P18
PCGF5 TRAIP DNAH8 SLFN14 ATF5 MIR4285 TFRC PARP4 ARHGAP19 CCR9 JARID2 PGAP6 OR4F7P MIR4658 IGHV3-64 SCML4 RNASEH2A VAV3-AS1 PPAT PLEKHA2 LAMTOR5 GPI LINC00563 IGHVII-33-1 SOD1P3
CCT8 DHRS7 OR14I1 MTPN PRAMENP POLE2 MAPK1 POC1A HIF1A-AS2 OR6D1P STK38 CD74 GPR19 HP TOR1A IGHV1-67 DIAPH1 TESC MAP3K11 CKAP4 TMEM127 SIAH2-AS1 LINC00658 SAT1 IGHV3-30-2
IKBKG F8A3 DUSP13B CYP1B1-AS1 UBC SIDT1-AS1 CD101 PSAP PTDSS1 H2AC14 ACTB RPLP2P1 TRIM43B GOLGA7 KLF7-IT1 OR2V1 CDC20 BANF1P4 CD22 MIR4513 DUX4L9 HSPA1L HAUS8 PKMYT1 RHEBL1
CD79B ATF7IP BLACE LINC00398 MBNL3 GRK6P1 RNGTT SAMD10 AKR1C7P IL2RA SETP21 KIAA2013 NUDT1 SIAH2 SERBP1P1 IFI35 CYLD FGF21 PARP14 NPM1P40 FTLP2 SLF1 HTR6 CACNG3 HLA-DPA3
RN7SKP9 ME2 ADORA2A-AS1 PPP1R9B FRG2 LPCAT2 ZNF557 OR1X1P KNG1 TRBV23-1 KARS1P3 STAG2 OR2T35 MAP2K1P1 GALK1 DLEU7 NPSR1-AS1 SRRD KIF23 SNRPEP9 SSTR3 H4C8 CCDC88C PLIN3 IL9R
GVINP1 OPALIN IL23A MPZL3 IGKV3-15 SNX3 MIR3667HG FAM106DP IGLV1-62 INPP4A CFAP45 ZNF687 MIR5196 SIGLEC16 ZNF831 ASS1P1 PGBD4 MCOLN1 TRBV7-1 BTN3A1 RSAD2 KLHL6 HMGN1P10 VPS37B NRAS
FAM215A ZC3H12C IGLJ3 RASA2-IT1 MBD3L3 SETP5 HLA-G LPGAT1 NF1P8 IGLC5 CNN3P1 RPPH1 KLRC1 FAM90A27P PNP EMX1 BCL3 TRIM10 CPVL UBE2D3 S100P CSNK1G2 CLEC18A LINC00853

Low expression (5050):
CHST3, CADPS2, FOXS1, PDK2, PDK4, PLA2G12AP1, DAG1, PSMB5, DENND2B, ZNF302, MTARC2, TTC28, TTC23, UNC5B, EPB41L1, ACSS3, ZNF605, ZCCHC24, SHANK3, PPP1R13B, TM4SF18, LAMB1, LAMB2, ATP7B, NLGN2,
CDC42EP1, CDC42EP4, ADCY6, ADCY9, ACACB, EXD2, KLHDC2, KLHDC1, WWC2-AS2, FAM149A, C19orf18, ADGRL4, ADGRL2, IGIP, NOTCH4, POMT2, GPC1, ALDH3A2, PIGFP1, THRB, LINC00933, RGS5, FAT1, COL27A1, MAMDC2-AS1,
NADK2, NID2, TRABD2B, CTSF, PYGO1, FERMT2, NTN4, NRP1, GSTA4, PLA2G12A, AGAP1, DOCK1, SMIM19, RUSC2, PPIC, EPHA2, NECTIN3, RWDD2B, MXRA5, CFAP69, ANTXR1, TEAD2, TEAD1, PTPN21, ANKMY2,
TBX2, CCDST, LINC00313, OTUD6B-AS1, TTC19, OBSL1, AADAT, COL6A1, ZCCHC14, MTUS1, CEP112, CYP4F24P, NANOGP8, PCDH17, PCDH18, PVR, ZNF32-AS1, SOD3, RRH, THNSL2, NUPR1, PCDHGA8, DENND2A, PCDHGA3, PCDHGA7

Set: blood
1: The fluid that circulates in the heart, arteries, capillaries, and veins of a vertebrate animal carrying nourishment and oxygen to and bringing away waste products from all parts of the body. 2: A comparable fluid of an invertebrate. (BRENDA Tissue and Enzyme Source Ontology, BTO_0000089)
